Disease: chronic rhinosinusitis with nasal polyps
Species: Homo sapiens
Database: Rat Genome Database disease ontology annotations
Description: This is a type of chronic rhinosinusitis that is characterized by the presence of nasal polyps.
Identifier: DOID:9007575
Synonyms: CRSwNP
Parent terms: is a Chronic Rhinosinusitis
Evidence codes: IAGP association of genotype and phenotype; IEP expression pattern; ISO sequence orthology

Genes annotated directly (21):
- TLR6 (toll like receptor 6): IEP PMID:26518209
- PTGDS (prostaglandin D2 synthase): treatment, ISO PMID:23751068
- TLR8 (toll like receptor 8): IEP PMID:26518209
- GLCCI1 (glucocorticoid induced 1): treatment, IAGP PMID:30256538
- ALOX5 (arachidonate 5-lipoxygenase): treatment, ISO PMID:23751068
- OXR1 (oxidation resistance 1): IEP PMID:23136082
- IL17A (interleukin 17A): IEP PMID:29311948
- PRDX6 (peroxiredoxin 6): IEP PMID:23136082
- IL4 (interleukin 4): treatment, ISO PMID:23751068
- IL5 (interleukin 5): treatment, ISO PMID:23751068
- LTC4S (leukotriene C4 synthase): treatment, ISO PMID:23751068
- PTGS2 (prostaglandin-endoperoxide synthase 2): treatment, ISO PMID:23751068
- IL22 (interleukin 22): IEP PMID:29311948
- IL21 (interleukin 21): IEP PMID:29311948
- PRNP (prion protein (Kanno blood group)): IEP PMID:23136082
- TLR7 (toll like receptor 7): IEP PMID:26518209
- TLR9 (toll like receptor 9): IEP PMID:26518209
- CYP24A1 (cytochrome P450 family 24 subfamily A member 1): IEP PMID:27618536
- IL17F (interleukin 17F): IEP PMID:29311948
- TLR5 (toll like receptor 5): IEP PMID:26518209
- SPINK5 (serine peptidase inhibitor Kazal type 5): IEP PMID:18588753; IEP PMID:22570283
